single-stranded DNA 3'-5' DNA exonuclease activity
Xenopus tropicalis, Gene Ontology annotations

Catalysis of the sequential cleavage of mononucleotides from a free 3' terminus of a single-stranded DNA molecule.

Identifier: GO:0008310
Synonyms: single-stranded DNA 3'-5' exodeoxyribonuclease activity
Parent terms: is a 3'-5'-DNA exonuclease activity; is a single-stranded DNA exodeoxyribonuclease activity
Aspect: molecular function
Evidence codes: IBA biological aspect of ancestor; IEA electronic annotation

Genes annotated directly (4):
- exd2 (exonuclease 3'-5' domain containing 2): enables, IEA
- meiob (meiosis specific with OB domains): enables, IBA
- pole (polymerase (DNA directed), epsilon, catalytic subunit): enables, IBA
- polg (polymerase (DNA) gamma, catalytic subunit): enables, IBA
